# chondroitin sulfate proteoglycan biosynthetic process (GO:0050650)

Organism: Danio rerio
Source: FishEnrichr library GO Biological Process GeneRIF Predicted zscore
Set type: genes predicted for the term from their co-expression with genes already linked to it

Genes (108):
- hspb7 (heat shock protein family B (small) member 7)
- msrb3 (methionine sulfoxide reductase B3)
- frem2a (FRAS1 related extracellular matrix 2a)
- nkx2-5 (NK2 homeobox 5)
- cdh2 (cadherin 2, type 1, N-cadherin (neuronal))
- plxnb2a.1 (plexin b2a, tandem duplicate 1)
- myo1cb (myosin Ic, paralog b)
- fbn3 (fibrillin 3)
- itgb1a (integrin subunit beta 1a)
- tgfb3 (transforming growth factor, beta 3)
- pard6gb (par-6 family cell polarity regulator gamma b)
- itga5 (integrin subunit alpha 5)
- septin9a (septin 9a)
- gata5 (GATA binding protein 5)
- pdgfra (platelet-derived growth factor receptor, alpha polypeptide)
- gli2b (GLI family zinc finger 2b)
- and2 (actinodin2)
- fn1a (fibronectin 1a)
- actc2 (actin, alpha, cardiac muscle 2)
- prdm5 (PR domain containing 5)
- mcamb (melanoma cell adhesion molecule b)
- popdc2 (popeye domain cAMP effector 2)
- col1a1a (collagen, type I, alpha 1a)
- efemp2a (EGF-like fibulin extracellular matrix protein 2a)
- itga8 (integrin subunit alpha 8)
- rock2a (rho-associated, coiled-coil containing protein kinase 2a)
- actn2b (actinin, alpha 2b)
- rbm24a (RNA binding motif protein 24a)
- tbx20 (T-box transcription factor 20)
- creb3l2 (cAMP responsive element binding protein 3 like 2)
- frem1b (Fras1 related extracellular matrix 1b)
- dusp6 (dual specificity phosphatase 6)
- mdka (midkine a)
- ephb4b (eph receptor B4b)
- bmp10 (bone morphogenetic protein 10)
- dag1 (dystroglycan 1)
- kank3 (KN motif and ankyrin repeat domains 3)
- kcnh6a (potassium voltage-gated channel subfamily H member 6a)
- mical2a (microtubule associated monooxygenase, calponin and LIM domain containing 2a)
- fgfr1a (fibroblast growth factor receptor 1a)
- disp1 (dispatched RND transporter family member 1)
- mef2ca (myocyte enhancer factor 2ca)
- prpf8 (pre-mRNA processing factor 8)
- kif11 (kinesin family member 11)
- trpv4 (transient receptor potential cation channel, subfamily V, member 4)
- col4a6 (collagen, type IV, alpha 6)
- col4a5 (collagen type IV alpha 5 chain)
- mustn1b (musculoskeletal, embryonic nuclear protein 1b)
- nppa (natriuretic peptide A)
- fzd2 (frizzled class receptor 2)
- plod1a (procollagen-lysine, 2-oxoglutarate 5-dioxygenase 1a)
- top2a (DNA topoisomerase II alpha)
- rnf207b (ring finger protein 207b)
- lamb1a (laminin subunit beta 1a)
- and1 (actinodin1)
- tnnt2a (troponin T type 2a (cardiac))
- ltbp3 (latent transforming growth factor beta binding protein 3)
- akt2 (AKT serine/threonine kinase 2)
- tgfb2 (transforming growth factor, beta 2)
- smyd1b (SET and MYND domain containing 1b)
- popdc1 (popeye domain cAMP effector 1)
- zeb1b (zinc finger E-box binding homeobox 1b)
- wnt5b (wingless-type MMTV integration site family, member 5b)
- vclb (vinculin b)
- il6st (interleukin 6 cytokine family signal transduce)
- trim63a (tripartite motif containing 63a)
- inppl1a (inositol polyphosphate phosphatase like 1a)
- msna (moesin a)
- nppb (natriuretic peptide B)
- mmp2 (matrix metallopeptidase 2)
- hapln1a (hyaluronan and proteoglycan link protein 1a)
- fgf3 (fibroblast growth factor 3)
- gli2a (GLI family zinc finger 2a)
- gas6 (growth arrest specific 6)
- hspb11 (heat shock protein, alpha-crystallin-related, b11)
- wls (Wnt ligand secretion mediator)
- cdon (cell adhesion associated, oncogene regulated)
- col18a1a (collagen type XVIII alpha 1 chain a)
- lrrc39 (leucine rich repeat containing 39)
- fermt2 (FERM domain containing kindlin 2)
- hmcn2 (hemicentin 2)
- amotl2a (angiomotin like 2a)
- frem3 (Fras1 related extracellular matrix 3)
- yap1 (Yes1 associated transcriptional regulator)
- adgra2 (adhesion G protein-coupled receptor A2)
- tbx5a (T-box transcription factor 5a)
- cav1 (caveolin 1)
- tpm4a (tropomyosin 4a)
- cemip2 (cell migration inducing hyaluronidase 2)
- myh9a (myosin, heavy chain 9a, non-muscle)
- col12a1b (collagen, type XII, alpha 1b)
- mmp14a (matrix metallopeptidase 14a (membrane-inserted))
- myo18ab (myosin XVIIIA b)
- cad (carbamoyl-phosphate synthetase 2, aspartate transcarbamylase, and dihydroorotase)
- ppp2r3a (protein phosphatase 2, regulatory subunit B'', alpha)
- unc45b (unc-45 myosin chaperone B)
- ctnna1 (catenin alpha 1)
- myh10 (myosin, heavy chain 10, non-muscle)
- hspg2 (heparan sulfate proteoglycan 2)
- smad1 (SMAD family member 1)
- dtnba (dystrobrevin, beta a)
- mmp15b (matrix metallopeptidase 15b)
- mmp15a (matrix metallopeptidase 15a)
- fras1 (Fraser extracellular matrix complex subunit 1)
- ldb3a (LIM domain binding 3a)
- jam3b (junctional adhesion molecule 3b)
- col12a1a (collagen, type XII, alpha 1a)
- ajuba (ajuba LIM protein)
